# negative regulation of protein import into nucleus during spindle assembly checkpoint

Organism: Saccharomyces cerevisiae S288C
Source: Gene Ontology annotations
Aspect: biological process
Evidence codes: IGI genetic interaction; IMP mutant phenotype

Any process that stops, prevents, or reduces the frequency, rate or extent of the movement of proteins from the cytoplasm into the nucleus, and that occurs as a response to the mitotic cell cycle spindle assembly checkpoint. In S. cerevisiae, this process involves inhibition of the karyopherin/importin Kap121p (also known as Pse1p), which acts as the specific nuclear import receptor for several proteins, including Glc7p. Glc7p functions in opposition to key spindle assembly checkpoint protein Aurora kinase (Ipl1p).

Genes annotated directly (4):
- IPL1 (aurora kinase): involved in, IMP PMID:23177738
- MAD1 (coiled-coil domain-containing protein MAD1): involved in, IMP PMID:23177738
- MLP1 (Mlp1p): involved in, IGI with MLP2 (has input PHO4) PMID:23177738
- MLP2 (Mlp2p): involved in, IGI with MLP1 (has input PHO4) PMID:23177738

Identifier: GO:1901925
Synonyms: negative regulation of protein import into nucleus during mitotic cell cycle spindle assembly checkpoint
Parent terms: is a response to mitotic cell cycle spindle assembly checkpoint signaling
